GO term: glycylpeptide N-tetradecanoyltransferase activity
Species: Candidozyma auris
Database: Gene Ontology annotations
Description: Catalysis of the reaction: tetradecanoyl-CoA + glycyl-peptide = CoA + N-tetradecanoylglycyl-peptide.
Identifier: GO:0004379
Synonyms: N-myristoyltransferase activity
Parent terms: is a myristoyltransferase activity
Aspect: molecular function
Evidence codes: IEA electronic annotation

Genes annotated directly (1):
- CJI97_003371: enables, IEA
